attachment of spindle microtubules to kinetochore
Candida parapsilosis CDC317, Gene Ontology annotations

The process in which spindle microtubules become physically associated with the proteins making up the kinetochore complex.

Identifier: GO:0008608
Synonyms: attachment of spindle microtubules to chromosome; kinetochore-microtubule attachment; microtubule anchoring at kinetochore; spindle chromosome attachment; spindle kinetochore attachment
Parent terms: is a cell cycle process; part of metaphase chromosome alignment
Child terms with annotated genes: sister chromatid biorientation (4); attachment of mitotic spindle microtubules to kinetochore (7); attachment of meiotic spindle microtubules to kinetochore (3)
Aspect: biological process
Evidence codes: IEA electronic annotation

Genes annotated directly (3):
- ASK1 (Ask1p): acts upstream of or within, IEA
- HSK3 (Hsk3p): acts upstream of or within, IEA
- SPC34 (Spc34p): acts upstream of or within, IEA

Further genes annotated to more specific terms (9):
- BRN1 (condensin subunit)
- BUB1 (protein kinase)
- CDC5 (polo kinase)
- CPAR2_801150 (kinetochore-associated Ndc80 complex subunit)
- HHT2 (histone)
- HHT21 (Hht21p)
- IPL1 (aurora kinase)
- NUF2 (kinetochore-associated Ndc80 complex subunit)
- PDS5 (Pds5p)
